# response to interferon-alpha

Organism: Rattus norvegicus
Source: Gene Ontology annotations
Aspect: biological process
Evidence codes: IBA biological aspect of ancestor; ISO sequence orthology; ISS sequence or structural similarity

Any process that results in a change in state or activity of a cell or an organism (in terms of movement, secretion, enzyme production, gene expression, etc.) as a result of an interferon-alpha stimulus. Interferon-alpha is a type I interferon.

Genes annotated directly (5):
- Adar (adenosine deaminase, RNA-specific): involved in, ISS; ISO
- Bst2 (bone marrow stromal cell antigen 2): involved in, ISS; ISO
- Eif2ak2 (eukaryotic translation initiation factor 2-alpha kinase 2): involved in, ISS; ISO
- Ifitm1 (interferon induced transmembrane protein 1): involved in, IBA; ISO
- Ifitm3 (interferon induced transmembrane protein 3): involved in, IBA; ISO

Genes annotated directly: involved in, ISO (5):
- Mx2 (MX dynamin like GTPase 2)
- Ifitm2 (interferon induced transmembrane protein 2)
- Lamp3 (lysosome associated membrane protein 3)
- Ifnar2 (interferon alpha and beta receptor subunit 2)
- Plscr1 (phospholipid scramblase 1)

Further genes annotated to more specific terms (17):
Oas1a Axl Fcar Gata3 Tpr Ifit2 Pde12 Mnda Entpd1 Myc Gas6 Traf3ip3 Ifnar1 Entpd2 Ifit1 Star Ro60

Identifier: GO:0035455
Synonyms: response to leukocyte interferon; response to lymphoblast interferon; response to lymphoblastoid interferon
Parent terms: is a response to cytokine
Child terms with annotated genes: cellular response to interferon-alpha (17)
